CORO2A (Homo sapiens): relations recorded in MSigDB transcription factor motif sets

CORO2A has its expression controlled by AR; MYOD1; PAX5; TCF3.